# SLC15A4:TASL-dependent IRF5 activation

Organism: Rattus norvegicus
Source: Reactome, Enrichment Map gene sets
Note: members projected from human orthologs

Genes (6):
Chuk Ikbkb Ikbkg Irf5 Slc15a4 Tasl

Identifier: 10187209
